# Gtf3c1

Organism: Mus musculus
Source: miEAA, TransmiR Transcription factors precursor

microRNAs (364):
mmu-mir-185, mmu-mir-5122, mmu-mir-3960, mmu-mir-6951, mmu-mir-6962, mmu-mir-6976, mmu-mir-7219, mmu-mir-7061, mmu-let-7g, mmu-mir-5131, mmu-mir-6965, mmu-mir-153, mmu-mir-3094, mmu-mir-3064, mmu-mir-707, mmu-mir-8114, mmu-mir-7090, mmu-mir-6975, mmu-mir-3057, mmu-mir-3473g, mmu-mir-30e, mmu-mir-8101, mmu-mir-1904, mmu-mir-7651, mmu-mir-6909,
mmu-mir-6987, mmu-mir-7065, mmu-mir-8105, mmu-mir-343, mmu-mir-706, mmu-mir-8094, mmu-mir-320, mmu-mir-6929, mmu-mir-1945, mmu-mir-6932, mmu-mir-12191, mmu-mir-7675, mmu-mir-1955, mmu-mir-7078, mmu-mir-6952, mmu-let-7i, mmu-mir-1931, mmu-mir-3618, mmu-mir-6901, mmu-mir-1968, mmu-mir-3069, mmu-mir-7006, mmu-mir-219c, mmu-mir-1943, mmu-mir-7037,
mmu-mir-6927, mmu-mir-1894, mmu-mir-7674, mmu-let-7f-2, mmu-mir-1927, mmu-mir-6913, mmu-mir-6546, mmu-mir-721, mmu-mir-7074, mmu-mir-5101, mmu-mir-19a, mmu-mir-7077, mmu-mir-7015, mmu-mir-6948, mmu-mir-8108, mmu-mir-2861, mmu-mir-101b, mmu-mir-7049, mmu-mir-3113, mmu-mir-6926, mmu-mir-8097, mmu-mir-6907, mmu-mir-6994, mmu-mir-664, mmu-mir-3083b,
mmu-mir-6418, mmu-mir-18a, mmu-mir-1668, mmu-mir-6988, mmu-mir-6930, mmu-mir-704, mmu-mir-7654, mmu-mir-7004, mmu-mir-7081, mmu-mir-3077, mmu-mir-1966, mmu-mir-1306, mmu-mir-5132, mmu-mir-5135, mmu-mir-6374, mmu-mir-7070, mmu-mir-7000, mmu-mir-26b, mmu-mir-1892, mmu-mir-6910, mmu-mir-6897, mmu-mir-5104b, mmu-mir-3076, mmu-mir-6989, mmu-mir-6541,
mmu-mir-7655, mmu-mir-5130, mmu-mir-98, mmu-mir-7033, mmu-mir-7021, mmu-mir-186, mmu-mir-7013, mmu-mir-8109, mmu-mir-1938, mmu-mir-7042, mmu-mir-12180, mmu-mir-6970, mmu-mir-7048, mmu-mir-5620, mmu-mir-6931, mmu-mir-1191b, mmu-mir-7667, mmu-mir-3058, mmu-mir-3068, mmu-mir-8093, mmu-mir-7682, mmu-mir-8120, mmu-mir-3086, mmu-mir-7677, mmu-mir-22,
mmu-mir-7020, mmu-mir-719, mmu-mir-7054, mmu-mir-8118, mmu-mir-3473f, mmu-mir-6955, mmu-mir-26a-2, mmu-mir-12192, mmu-mir-6953, mmu-mir-12202, mmu-mir-106b, mmu-mir-7226, mmu-mir-103-1, mmu-mir-6516, mmu-mir-7018, mmu-mir-6944, mmu-mir-378a, mmu-mir-7038, mmu-mir-8104, mmu-mir-7036a, mmu-mir-3108, mmu-mir-1970c, mmu-mir-6920, mmu-mir-693, mmu-mir-1947,
mmu-mir-6407, mmu-mir-3091, mmu-mir-212, mmu-mir-3067, mmu-mir-7063, mmu-mir-491, mmu-mir-6940, mmu-mir-1898, mmu-mir-7073, mmu-mir-7657, mmu-mir-3098, mmu-mir-877, mmu-mir-6991, mmu-mir-709, mmu-mir-331, mmu-mir-15b, mmu-mir-6915, mmu-mir-6993, mmu-mir-207, mmu-mir-12203, mmu-mir-7024, mmu-mir-6917, mmu-mir-5123, mmu-mir-7666, mmu-mir-702,
mmu-mir-1946b, mmu-mir-101c, mmu-mir-5617, mmu-mir-6911, mmu-mir-1843a, mmu-mir-148a, mmu-mir-6896, mmu-mir-6959, mmu-mir-101a, mmu-mir-7028, mmu-mir-126a, mmu-mir-6935, mmu-mir-3473e, mmu-mir-6925, mmu-mir-7064, mmu-mir-7039, mmu-mir-8098, mmu-mir-6979, mmu-mir-7092, mmu-mir-107, mmu-mir-6999, mmu-mir-3087, mmu-mir-5623, mmu-mir-3101, mmu-mir-12181,
mmu-mir-705, mmu-mir-1199, mmu-mir-1960, mmu-mir-762, mmu-mir-6967-2, mmu-mir-1930, mmu-mir-7578, mmu-mir-7082, mmu-mir-7016, mmu-mir-6986, mmu-mir-7036b, mmu-mir-3572, mmu-mir-7647, mmu-mir-7083, mmu-mir-686, mmu-mir-7019, mmu-mir-3097, mmu-mir-7029, mmu-mir-5133, mmu-mir-1271, mmu-mir-6403, mmu-mir-3535, mmu-mir-6968, mmu-mir-6769b, mmu-mir-7a-1,
mmu-mir-5098, mmu-mir-12193, mmu-mir-96, mmu-mir-7041, mmu-mir-6898, mmu-mir-7069, mmu-mir-6919, mmu-mir-1843b, mmu-mir-687, mmu-mir-1929, mmu-mir-19b-1, mmu-mir-6977, mmu-mir-7118, mmu-mir-7231, mmu-mir-92a-1, mmu-mir-6967-1, mmu-mir-3083, mmu-mir-6369, mmu-mir-3474, mmu-mir-6998, mmu-mir-326, mmu-mir-1192, mmu-mir-7032, mmu-mir-182, mmu-mir-7071,
mmu-mir-7669, mmu-mir-32, mmu-mir-7085, mmu-mir-1970b, mmu-mir-6956, mmu-mir-3569, mmu-mir-20a, mmu-mir-7075, mmu-mir-342, mmu-mir-718, mmu-mir-5134, mmu-mir-6971, mmu-mir-677, mmu-mir-7067, mmu-mir-3082, mmu-mir-5121, mmu-mir-5100, mmu-mir-7030, mmu-mir-6371, mmu-mir-6945, mmu-mir-7116, mmu-mir-33, mmu-mir-28a, mmu-mir-5113, mmu-mir-7659,
mmu-mir-7079, mmu-mir-5616, mmu-mir-12188, mmu-mir-6934, mmu-mir-6399, mmu-mir-760, mmu-mir-6391, mmu-mir-6916, mmu-mir-3473c, mmu-mir-1936, mmu-mir-25, mmu-mir-6964, mmu-mir-7022, mmu-mir-6914, mmu-mir-5627, mmu-mir-486a, mmu-mir-3063, mmu-mir-7047, mmu-mir-8112, mmu-mir-7068, mmu-mir-8102, mmu-mir-6997, mmu-mir-6963, mmu-mir-7005, mmu-mir-140,
mmu-mir-7087, mmu-mir-1893, mmu-mir-6904, mmu-mir-7008, mmu-mir-546, mmu-mir-1982, mmu-mir-7003, mmu-mir-6958, mmu-mir-6933, mmu-mir-7031, mmu-mir-7012, mmu-mir-7653, mmu-mir-1190, mmu-mir-12197, mmu-mir-7658, mmu-mir-7017, mmu-mir-7650, mmu-mir-6900, mmu-mir-3060, mmu-mir-183, mmu-mir-7026, mmu-mir-6936, mmu-mir-93, mmu-mir-219a-1, mmu-mir-16-2,
mmu-mir-7236, mmu-mir-6995, mmu-mir-6990, mmu-mir-701, mmu-mir-7227, mmu-mir-151, mmu-mir-5125, mmu-mir-7237, mmu-mir-128-1, mmu-mir-132, mmu-mir-26a-1, mmu-mir-7235, mmu-mir-5615-1, mmu-mir-6996, mmu-mir-1291, mmu-mir-5618, mmu-mir-6899, mmu-mir-8107, mmu-mir-7687, mmu-mir-744, mmu-mir-6943, mmu-mir-30c-1, mmu-mir-5619, mmu-mir-1967, mmu-mir-1981,
mmu-mir-17, mmu-mir-7045, mmu-mir-135b, mmu-mir-7089, mmu-mir-3473d, mmu-mir-3084-2, mmu-mir-103-2, mmu-mir-7115, mmu-mir-6353, mmu-mir-700, mmu-mir-345, mmu-mir-6950, mmu-mir-7660, mmu-mir-5621
